Disease: retinitis pigmentosa 7
Species: Mus musculus
Database: Rat Genome Database disease ontology annotations
Description: A retinitis pigmentosa that has material basis in mutation in the PRPH2 gene on chromosome 6p21.
Identifier: DOID:0110383
Synonyms: retinitis pigmentosa 7, digenic; retinitis pigmentosa 7 with Bull's-eye maculopathy; ROM1-RELATED CONDITION; RP7
Parent terms: is a autosomal dominant disease; is a autosomal recessive disease; is a digenic disease; is a retinitis pigmentosa; is a Leber congenital amaurosis
Evidence codes: IAGP association of genotype and phenotype; ISO sequence orthology

Genes annotated directly (3):
- Rom1 (rod outer segment membrane protein 1): ISO from CTD; ISO from OMIM; ISO from ClinVar PMID:25741868
- Lman1 (lectin, mannose-binding, 1): ISO from ClinVar PMID:25741868
- Prph2 (peripherin 2): IAGP from MouseDO; ISO from CTD; ISO from OMIM; 1 more
